Phenotype: Irritability
Species: Homo sapiens
Database: Human Phenotype Ontology gene annotations
Description: An emotional state characterized by negative feelings of heightened frustration, annoyance, or feeling upset, often triggered by internal factors (e.g., fatigue, hunger, unfulfilled desires) or external factors (e.g., social or environmental challenges). Irritability may be unpredictable, and is accompanied by a lowered threshold for emotional reactivity and observable features (speech, facial expressions, or psychomotor activity).
Identifier: HP:0000737
Synonyms: Cranky; Easily annoyed; Easily bothered; Easily upset; Grumpy; Hot-temper
Parent terms: is a Dysregulated negative emotional state

Genes with this phenotype in their diseases (303):
- ASL: argininosuccinic aciduria (OMIM:207900)
- CRIPTO: Midline interhemispheric variant of holoprosencephaly (ORPHA:93926, frequent); Lobar holoprosencephaly (ORPHA:93924, frequent); Alobar holoprosencephaly (ORPHA:93925, frequent); 1 more
- DDC: Aromatic L-amino acid decarboxylase deficiency (ORPHA:35708, frequent); aromatic L-amino acid decarboxylase deficiency (OMIM:608643, 10/11)
- STX16: Pseudohypoparathyroidism type 1B (ORPHA:94089, occasional)
- CHMP2B: Behavioral variant of frontotemporal dementia (ORPHA:275864, very frequent)
- C4A: Behçet disease (ORPHA:117, occasional)
- COQ8B: Hereditary steroid-resistant nephrotic syndrome (ORPHA:656, occasional)
- SIX3: Midline interhemispheric variant of holoprosencephaly (ORPHA:93926, frequent); Lobar holoprosencephaly (ORPHA:93924, frequent); Alobar holoprosencephaly (ORPHA:93925, frequent); 1 more
- TBC1D24: Myoclonic epilepsy of infancy (ORPHA:86909, frequent)
- ALPL: infantile hypophosphatasia (OMIM:241500)
- AVIL: Hereditary steroid-resistant nephrotic syndrome (ORPHA:656, occasional)
- ZNRF3: Adrenocortical carcinoma (ORPHA:1501, frequent)
- TREX1: Retinal vasculopathy with cerebral leukoencephalopathy and systemic manifestations (ORPHA:247691, occasional); Aicardi-Goutières syndrome (ORPHA:51, frequent)
- HTT: Huntington disease (ORPHA:399, frequent); Juvenile Huntington disease (ORPHA:248111, frequent)
- GNAS: Pseudohypoparathyroidism type 1A (ORPHA:79443, occasional); Pseudohypoparathyroidism type 1C (ORPHA:79444, occasional); Pseudohypoparathyroidism type 1B (ORPHA:94089, occasional)
- CACNA1A: Lennox-Gastaut syndrome (ORPHA:2382, frequent); Benign paroxysmal torticollis of infancy (ORPHA:71518, frequent)
- GAPVD1: Hereditary steroid-resistant nephrotic syndrome (ORPHA:656, occasional)
- PLPBP: Pyridoxine-dependent-developmental and epileptic encephalopathy (ORPHA:3006, frequent); epilepsy, early-onset, vitamin B6-dependent (OMIM:617290, 3/4)
- ST3GAL5: GM3 synthase deficiency (OMIM:609056, 8/8)
- DNM1: Lennox-Gastaut syndrome (ORPHA:2382, frequent); developmental and epileptic encephalopathy, 31B (OMIM:620352, 1/2)
- ACTN4: Hereditary steroid-resistant nephrotic syndrome (ORPHA:656, occasional)
- TMEM106B: Behavioral variant of frontotemporal dementia (ORPHA:275864, very frequent)
- CYP27B1: vitamin D-dependent rickets, type 1A (OMIM:264700); Hypocalcemic vitamin D-dependent rickets (ORPHA:289157, occasional)
- SLC25A20: Carnitine-acylcarnitine translocase deficiency (ORPHA:159, very frequent); carnitine-acylcarnitine translocase deficiency (OMIM:212138)
- CHEK2: Familial colorectal cancer Type X (ORPHA:440437, frequent)
- MED23: intellectual developmental disorder, autosomal recessive 18, with or without epilepsy (OMIM:614249, 2/2)
- POGZ: intellectual disability-microcephaly-strabismus-behavioral abnormalities syndrome (OMIM:616364, 1/5)
- UGGT1: Congenital disorder of glycosylation, type IICC (OMIM:621381, 1/1)
- PTS: BH4-deficient hyperphenylalaninemia A (OMIM:261640)
- CUX2: Lennox-Gastaut syndrome (ORPHA:2382, frequent)
- FDFT1: squalene synthase deficiency (OMIM:618156, 3/3)
- IL12A: Behçet disease (ORPHA:117, occasional)
- PAH: phenylketonuria (OMIM:261600)
- NFIX: 19p13.3 microduplication syndrome (ORPHA:447980, occasional)
- CD2AP: Hereditary steroid-resistant nephrotic syndrome (ORPHA:656, occasional)
- SEPSECS: pontocerebellar hypoplasia type 2D (OMIM:613811)
- FOXG1: FOXG1 disorder (OMIM:613454, 5/10)
- INF2 (inverted formin 2): Hereditary steroid-resistant nephrotic syndrome (ORPHA:656, occasional)
- WAS: Wiskott-Aldrich syndrome (OMIM:301000, 1/1)
- COG4: COG4-CDG (ORPHA:263501, frequent); COG4-congenital disorder of glycosylation (OMIM:613489, 1/1)
- FEM1B: neurodevelopmental disorder with behavioral, ear, and skeletal abnormalities (OMIM:621263, 1/1)
- AQP2: diabetes insipidus, nephrogenic, autosomal (OMIM:125800)
- SDHA: Isolated succinate-CoQ reductase deficiency (ORPHA:3208, occasional)
- POLE: Familial colorectal cancer Type X (ORPHA:440437, frequent)
- NUP160: Hereditary steroid-resistant nephrotic syndrome (ORPHA:656, occasional)
- TK2: mitochondrial DNA depletion syndrome, myopathic form (OMIM:609560)
- LIN28B: Neuroblastoma (ORPHA:635, occasional)
- SLC19A3: biotin-responsive basal ganglia disease (OMIM:607483); Infantile spasms-psychomotor retardation-progressive brain atrophy-basal ganglia disease syndrome (ORPHA:263410, frequent)
- PRNP: Inherited Creutzfeldt-Jakob disease (ORPHA:282166, frequent); inherited Creutzfeldt-Jakob disease (OMIM:123400)
- HACE1: Neuroblastoma (ORPHA:635, occasional)
- ARG1: arginase deficiency (OMIM:207800)
- TRPC6: Hereditary steroid-resistant nephrotic syndrome (ORPHA:656, occasional)
- NAA10: Ogden syndrome (OMIM:300855, 2/8)
- ATP5F1A (ATP synthase F1 subunit alpha): mitochondrial complex V (ATP synthase) deficiency, nuclear type 4B (OMIM:615228, 2/2)
- SLC25A13: Citrullinemia type II (ORPHA:247585, frequent)
- MED12: cholestasis-pigmentary retinopathy-cleft palate syndrome (OMIM:301068, 1/4)
- CDON: Midline interhemispheric variant of holoprosencephaly (ORPHA:93926, frequent); Lobar holoprosencephaly (ORPHA:93924, frequent); Alobar holoprosencephaly (ORPHA:93925, frequent); 1 more
- APOL1: Hereditary steroid-resistant nephrotic syndrome (ORPHA:656, occasional)
- YIF1B: Kaya-Barakat-Masson syndrome (OMIM:619125, 6/6)
- GRN: Behavioral variant of frontotemporal dementia (ORPHA:275864, very frequent)
- IFNGR1: Behçet disease (ORPHA:117, occasional)
- PLCH1: Alobar holoprosencephaly (ORPHA:93925, frequent)
- RNASEH2A (ribonuclease H2 subunit A): Aicardi-Goutières syndrome (ORPHA:51, frequent)
- SUCLA2 (succinate-CoA ligase ADP-forming subunit beta): mitochondrial DNA depletion syndrome, encephalomyopathic form with methylmalonic aciduria (OMIM:612073, 1/2)
- ALK: Neuroblastoma (ORPHA:635, occasional)
- GRIA4: neurodevelopmental disorder with or without seizures and gait abnormalities (OMIM:617864, 2/5)
- NDUFAF4: mitochondrial complex I deficiency, nuclear type 15 (OMIM:618237)
- PI4K2A: neurodevelopmental disorder with hyperkinetic movements, seizures, and structural brain abnormalities (OMIM:620732, 4/4)
- FMR1: Fragile X-associated tremor/ataxia syndrome (ORPHA:93256, frequent); Fragile X syndrome (ORPHA:908, occasional)
- SLC6A3: Infantile dystonia-parkinsonism (ORPHA:238455, frequent)
- TREM2: Nasu-Hakola disease (ORPHA:2770, very frequent); Behavioral variant of frontotemporal dementia (ORPHA:275864, very frequent)
- MSH6: Lynch syndrome (ORPHA:144, frequent)
- HSPG2: Schwartz-Jampel syndrome (ORPHA:800, occasional)
- PHOX2B (paired like homeobox 2B): Neuroblastoma (ORPHA:635, occasional)
- VDR: vitamin D-dependent rickets, type 2A (OMIM:277440)
- NDP: Norrie disease (ORPHA:649, frequent)
- MAGI2 (membrane associated guanylate kinase, WW and PDZ domain containing 2): Hereditary steroid-resistant nephrotic syndrome (ORPHA:656, occasional)
- GYS2: Glycogen storage disease due to hepatic glycogen synthase deficiency (ORPHA:2089, frequent)
- PSMD12: Stankiewicz-Isidor syndrome (OMIM:617516, 1/1)
- PYGL: Glycogen storage disease due to liver glycogen phosphorylase deficiency (ORPHA:369, occasional)
- ARHGDIA: Hereditary steroid-resistant nephrotic syndrome (ORPHA:656, occasional)
- FGF8 (fibroblast growth factor 8): Midline interhemispheric variant of holoprosencephaly (ORPHA:93926, frequent); Lobar holoprosencephaly (ORPHA:93924, frequent); Alobar holoprosencephaly (ORPHA:93925, frequent); 1 more
- KANK2: Hereditary steroid-resistant nephrotic syndrome (ORPHA:656, occasional)
- EMP2: Hereditary steroid-resistant nephrotic syndrome (ORPHA:656, occasional)
- GALC: Late-infantile/juvenile Krabbe disease (ORPHA:206443, very rare); Infantile Krabbe disease (ORPHA:206436, very frequent)
- DPYD: Dihydropyrimidine dehydrogenase deficiency (ORPHA:1675, occasional)
- TRANK1 (tetratricopeptide repeat and ankyrin repeat containing 1): Kleine-Levin syndrome (ORPHA:33543, frequent)
- MCCC1 (methylcrotonyl-CoA carboxylase subunit 1): 3-methylcrotonyl-CoA carboxylase 1 deficiency (OMIM:210200, 1/1)
- TTI2: Severe intellectual disability-short stature-behavioral abnormalities-facial dysmorphism syndrome (ORPHA:391307, occasional)
- EXOC8: neurodevelopmental disorder with microcephaly, seizures, and brain atrophy (OMIM:619076, 1/3)
- FBP2: leukodystrophy, childhood-onset, remitting (OMIM:619864, 3/3)
- NAXE: encephalopathy, progressive, early-onset, with brain edema and/or leukoencephalopathy, 1 (OMIM:617186, 1/6)
- ALG9: ALG9-CDG (ORPHA:79328, occasional)
- TH: Autosomal recessive dopa-responsive dystonia (ORPHA:101150, frequent)
- PTCH1: Midline interhemispheric variant of holoprosencephaly (ORPHA:93926, frequent); Lobar holoprosencephaly (ORPHA:93924, frequent); Alobar holoprosencephaly (ORPHA:93925, frequent); 1 more
- CDKN2A: Adrenocortical carcinoma (ORPHA:1501, frequent)
- NPHS2: Hereditary steroid-resistant nephrotic syndrome (ORPHA:656, occasional)
- ARHGEF15: brain small vessel disease 5 with osteoporosis (OMIM:621331, 1/1)
- ABCC8 (ATP binding cassette subfamily C member 8): hypoglycemia, leucine-induced (OMIM:240800)
- TP53: Adrenocortical carcinoma (ORPHA:1501, frequent)
- PHGDH: 3-phosphoglycerate dehydrogenase deficiency, infantile/juvenile form (ORPHA:79351, occasional)
- CAMK2B: intellectual developmental disorder, autosomal dominant 54 (OMIM:617799, 4/10)
- TERT: Adrenocortical carcinoma (ORPHA:1501, frequent)
- SDHD: Isolated succinate-CoQ reductase deficiency (ORPHA:3208, occasional)
- KLRC4: Behçet disease (ORPHA:117, occasional)
- NDUFA2: mitochondrial complex I deficiency, nuclear type 13 (OMIM:618235, 1/2)
- EHMT1 (euchromatic histone lysine methyltransferase 1): Kleefstra syndrome due to 9q34 microdeletion (ORPHA:96147, occasional)
- ADAR: Aicardi-Goutieres syndrome 6 (OMIM:615010, 7/14); Aicardi-Goutières syndrome (ORPHA:51, frequent)
- ARV1: developmental and epileptic encephalopathy, 38 (OMIM:617020, 1/1)
- GLI2: Midline interhemispheric variant of holoprosencephaly (ORPHA:93926, frequent); Lobar holoprosencephaly (ORPHA:93924, frequent); Alobar holoprosencephaly (ORPHA:93925, frequent); 1 more
- UBA5: developmental and epileptic encephalopathy, 44 (OMIM:617132, 5/9)
- NUP93: Hereditary steroid-resistant nephrotic syndrome (ORPHA:656, occasional)
- SPTBN1: developmental delay, impaired speech, and behavioral abnormalities (OMIM:619475, 2/29)
- SHH: Midline interhemispheric variant of holoprosencephaly (ORPHA:93926, frequent); Lobar holoprosencephaly (ORPHA:93924, frequent); Alobar holoprosencephaly (ORPHA:93925, frequent); 1 more
- RNASEH2B: Aicardi-Goutières syndrome (ORPHA:51, frequent)
- ZIC2: Midline interhemispheric variant of holoprosencephaly (ORPHA:93926, frequent); Lobar holoprosencephaly (ORPHA:93924, frequent); Alobar holoprosencephaly (ORPHA:93925, frequent); 1 more
- ERAP1: Behçet disease (ORPHA:117, occasional)
- PMS2: Lynch syndrome (ORPHA:144, frequent)
- SDHB (succinate dehydrogenase complex iron sulfur subunit B): Isolated succinate-CoQ reductase deficiency (ORPHA:3208, occasional); mitochondrial complex 2 deficiency, nuclear type 4 (OMIM:619224, 1/1)
- CTNNB1: Adrenocortical carcinoma (ORPHA:1501, frequent)
- MT-ATP6: NARP syndrome (ORPHA:644, frequent)
- HIBCH: Neurodegeneration due to 3-hydroxyisobutyryl-CoA hydrolase deficiency (ORPHA:88639, occasional); 3-hydroxyisobutyryl-CoA hydrolase deficiency (OMIM:250620, 1/1)
- MECP2: X-linked intellectual disability-psychosis-macroorchidism syndrome (ORPHA:3077, very frequent)
- DNMT1: hereditary sensory neuropathy-deafness-dementia syndrome (OMIM:614116)
- ANKFY1: Hereditary steroid-resistant nephrotic syndrome (ORPHA:656, occasional)
- ASPA: Severe Canavan disease (ORPHA:314911, frequent)
- OTC: ornithine carbamoyltransferase deficiency (OMIM:311250, 17/69)
- PYCR2: PYCR2-related microcephaly-progressive leukoencephalopathy (ORPHA:481152, occasional)
- FAM177A1: neurodevelopmental disorder with white matter abnormalities and gait disturbance (OMIM:621152, 3/3)
- MDGA2: developmental and epileptic encephalopathy 122 (OMIM:621608, 5/5)
- TGIF1: Midline interhemispheric variant of holoprosencephaly (ORPHA:93926, frequent); Lobar holoprosencephaly (ORPHA:93924, frequent); Alobar holoprosencephaly (ORPHA:93925, frequent); 1 more
- GCDH: glutaryl-CoA dehydrogenase deficiency (OMIM:231670, 3/7)
- AVPR2 (arginine vasopressin receptor 2): diabetes insipidus, nephrogenic, X-linked (OMIM:304800); nephrogenic syndrome of inappropriate antidiuresis (OMIM:300539, 1/2)
- DAAM2: Hereditary steroid-resistant nephrotic syndrome (ORPHA:656, occasional)
- DARS1: hypomyelination with brain stem and spinal cord involvement and leg spasticity (OMIM:615281, 2/10)
- IBA57: multiple mitochondrial dysfunctions syndrome 3 (OMIM:615330)
- MLH1: Lynch syndrome (ORPHA:144, frequent)
- CCR1: Behçet disease (ORPHA:117, occasional)
- EXOSC8: pontocerebellar hypoplasia, type 1C (OMIM:616081, 4/11)
- SAMHD1 (SAM and HD domain containing deoxynucleoside triphosphate triphosphohydrolase 1): Aicardi-Goutières syndrome (ORPHA:51, frequent); Aicardi-Goutieres syndrome 5 (OMIM:612952, 3/16)
- STIL: Midline interhemispheric variant of holoprosencephaly (ORPHA:93926, frequent); Lobar holoprosencephaly (ORPHA:93924, frequent); Alobar holoprosencephaly (ORPHA:93925, frequent); 1 more
- MSH2: Lynch syndrome (ORPHA:144, frequent)
- PLCE1: Hereditary steroid-resistant nephrotic syndrome (ORPHA:656, occasional)
- SCN8A: Myoclonic epilepsy of infancy (ORPHA:86909, frequent)
- GAS1: Midline interhemispheric variant of holoprosencephaly (ORPHA:93926, frequent); Lobar holoprosencephaly (ORPHA:93924, frequent); Alobar holoprosencephaly (ORPHA:93925, frequent); 1 more
- ASNS: congenital microcephaly - severe encephalopathy - progressive cerebral atrophy syndrome (OMIM:615574, 1/1)
- RPS20: Familial colorectal cancer Type X (ORPHA:440437, frequent)
- ADNP: ADNP-related multiple congenital anomalies - intellectual disability - autism spectrum disorder (OMIM:615873, 1/10)
- TYROBP: Nasu-Hakola disease (ORPHA:2770, very frequent)
- INPP4A: neurodevelopmental disorder with growth impairment, quadriparesis, and poor or absent speech (OMIM:621354, 3/3)
- PMS1: Lynch syndrome (ORPHA:144, frequent)
- TSPOAP1: Autosomal recessive dopa-responsive dystonia (ORPHA:101150, frequent)
- ENPP1: Generalized arterial calcification of infancy (ORPHA:51608, occasional)
- SMPD1: Niemann-Pick disease type A (OMIM:257200, 10/10); Infantile neurovisceral acid sphingomyelinase deficiency (ORPHA:77292, occasional)
- LMO1: Neuroblastoma (ORPHA:635, occasional)
- QDPR: dihydropteridine reductase deficiency (OMIM:261630)
- LRRC7: autosomal dominant intellectual developmental disorder 77 (OMIM:621415, 1/1)
- SLC2A1: Paroxysmal exertion-induced dyskinesia (ORPHA:98811, occasional); childhood onset GLUT1 deficiency syndrome 2 (OMIM:612126, occasional)
- HTRA1: Cerebral autosomal recessive arteriopathy-subcortical infarcts-leukoencephalopathy (ORPHA:199354, occasional)
- SMARCB1: Atypical teratoid rhabdoid tumor (ORPHA:99966, very frequent)
- HLCS: holocarboxylase synthetase deficiency (OMIM:253270); Holocarboxylase synthetase deficiency (ORPHA:79242, very frequent)
- FIG4: Yunis-Varon syndrome (OMIM:216340, 1/2)
- AMPD2: pontocerebellar hypoplasia type 9 (OMIM:615809, 8/8)
- GBA1: Gaucher disease type 2 (ORPHA:77260, frequent)
- FOXRED1: mitochondrial complex I deficiency, nuclear type 19 (OMIM:618241, 1/1)
- GCSH: multiple mitochondrial dysfunctions syndrome 7 (OMIM:620423, 1/1)
- TGFBR2 (transforming growth factor beta receptor 2): Lynch syndrome (ORPHA:144, frequent)
- NUP85: Hereditary steroid-resistant nephrotic syndrome (ORPHA:656, occasional)
- SLC1A4 (solute carrier family 1 member 4): Spastic tetraplegia-thin corpus callosum-progressive postnatal microcephaly syndrome (ORPHA:447997, occasional); spastic tetraplegia-thin corpus callosum-progressive postnatal microcephaly syndrome (OMIM:616657)
- GABRB3: Lennox-Gastaut syndrome (ORPHA:2382, frequent)
- PSAP (prosaposin): Infantile Krabbe disease (ORPHA:206436, very frequent)
- NAA20: intellectual developmental disorder, autosomal recessive 73 (OMIM:619717, 1/5)
- HLA-B: Behçet disease (ORPHA:117, occasional)
- LAMA5: Hereditary steroid-resistant nephrotic syndrome (ORPHA:656, occasional)
- SCN1A: Lennox-Gastaut syndrome (ORPHA:2382, frequent)
- PSEN1: Pick disease (OMIM:172700); semantic dementia (OMIM:600274); Behavioral variant of frontotemporal dementia (ORPHA:275864, very frequent)
- SLC1A2: developmental and epileptic encephalopathy, 41 (OMIM:617105)
- STAT4: Behçet disease (ORPHA:117, occasional)
- NRCAM: neurodevelopmental disorder with neuromuscular and skeletal abnormalities (OMIM:619833, 2/5)
- TBC1D8B: Hereditary steroid-resistant nephrotic syndrome (ORPHA:656, occasional)
- MYO1E: Hereditary steroid-resistant nephrotic syndrome (ORPHA:656, occasional)
- VPS13A: Choreoacanthocytosis (ORPHA:2388, occasional)
- BMPR1A: Familial colorectal cancer Type X (ORPHA:440437, frequent)
- ACOX1: peroxisomal acyl-CoA oxidase deficiency (OMIM:264470)
- KDM6B: neurodevelopmental disorder with coarse facies and mild distal skeletal abnormalities (OMIM:618505, 1/1)
- PTPRO (protein tyrosine phosphatase receptor type O): Hereditary steroid-resistant nephrotic syndrome (ORPHA:656, occasional)
- IL10: Behçet disease (ORPHA:117, occasional)
- CLN8: neuronal ceroid lipofuscinosis 8 northern epilepsy variant (OMIM:610003)
- SLC2A3: Huntington disease (ORPHA:399, frequent)
- NUP107: Hereditary steroid-resistant nephrotic syndrome (ORPHA:656, occasional)
- DLL1: Midline interhemispheric variant of holoprosencephaly (ORPHA:93926, frequent); Lobar holoprosencephaly (ORPHA:93924, frequent); Alobar holoprosencephaly (ORPHA:93925, frequent); 1 more
- FGFR1: Lobar holoprosencephaly (ORPHA:93924, frequent); Semilobar holoprosencephaly (ORPHA:220386, frequent)
- GLRX5: Childhood-onset spasticity with hyperglycinemia (ORPHA:401866, occasional)
- MYCN: Neuroblastoma (ORPHA:635, occasional)
- ALDH7A1 (aldehyde dehydrogenase 7 family member A1): Pyridoxine-dependent-developmental and epileptic encephalopathy (ORPHA:3006, frequent)
- NODAL: Midline interhemispheric variant of holoprosencephaly (ORPHA:93926, frequent); Lobar holoprosencephaly (ORPHA:93924, frequent); Alobar holoprosencephaly (ORPHA:93925, frequent); 1 more
- NUP37: Hereditary steroid-resistant nephrotic syndrome (ORPHA:656, occasional)
- UFC1: neurodevelopmental disorder with spasticity and poor growth (OMIM:618076, 1/8)
- SLC46A1: hereditary folate malabsorption (OMIM:229050)
- TMEM237: Joubert syndrome 14 (OMIM:614424)
- JPH3: Huntington disease-like 2 (OMIM:606438)
- SLC16A2: Allan-Herndon-Dudley syndrome (OMIM:300523)
- SQSTM1 (sequestosome 1): Behavioral variant of frontotemporal dementia (ORPHA:275864, very frequent)
- PPT1: neuronal ceroid lipofuscinosis 1 (OMIM:256730)
- GCH1: GTP cyclohydrolase I deficiency with hyperphenylalaninemia (OMIM:233910)
- TRMU: acute infantile liver failure due to synthesis defect of mtDNA-encoded proteins (OMIM:613070, 13/13)
- NACC1: Severe neurodevelopmental disorder with feeding difficulties-stereotypic hand movement-bilateral cataract (ORPHA:500545, very frequent); neurodevelopmental disorder with epilepsy, cataracts, feeding difficulties, and delayed brain myelination (OMIM:617393, 7/7)
- UBAC2: Behçet disease (ORPHA:117, occasional)
- ANLN: Hereditary steroid-resistant nephrotic syndrome (ORPHA:656, occasional)
- SLC39A4: acrodermatitis enteropathica (OMIM:201100)
- MAPK10: Lennox-Gastaut syndrome (ORPHA:2382, frequent)
- NDUFS1 (NADH:ubiquinone oxidoreductase core subunit S1): mitochondrial complex I deficiency, nuclear type 5 (OMIM:618226)
- BRCA2: Familial colorectal cancer Type X (ORPHA:440437, frequent)
- EPCAM: Lynch syndrome (ORPHA:144, frequent); Congenital tufting enteropathy (ORPHA:92050, frequent)
- PDHA1: pyruvate dehydrogenase E1-alpha deficiency (OMIM:312170, 1/1)
- POLD1: Familial colorectal cancer Type X (ORPHA:440437, frequent)
- PRRT2: Paroxysmal exertion-induced dyskinesia (ORPHA:98811, occasional)
- VPS50: neurodevelopmental disorder with microcephaly, seizures, and neonatal cholestasis (OMIM:619685, 2/2)
- STAG2: Alobar holoprosencephaly (ORPHA:93925, frequent); Semilobar holoprosencephaly (ORPHA:220386, frequent)
- LSM11 (LSM11, U7 small nuclear RNA associated): Aicardi-Goutières syndrome (ORPHA:51, frequent); Aicardi-Goutieres syndrome 8 (OMIM:619486, 2/2)
- YWHAZ (tyrosine 3-monooxygenase/tryptophan 5-monooxygenase activation protein zeta): Popov-Chang syndrome (OMIM:618428, 2/8)
- NPAT (nuclear protein, coactivator of histone transcription): Familial colorectal cancer Type X (ORPHA:440437, frequent)
- DISP1: Midline interhemispheric variant of holoprosencephaly (ORPHA:93926, frequent); Lobar holoprosencephaly (ORPHA:93924, frequent); Alobar holoprosencephaly (ORPHA:93925, frequent); 1 more
- GLDC (glycine decarboxylase): glycine encephalopathy 1 (OMIM:605899)
- ABCC6: Generalized arterial calcification of infancy (ORPHA:51608, occasional)
- PRF1: familial hemophagocytic lymphohistiocytosis 2 (OMIM:603553)
- ST3GAL3: developmental and epileptic encephalopathy, 15 (OMIM:615006, 1/1)
- NSDHL: CK syndrome (ORPHA:251383, very frequent); CK syndrome (OMIM:300831)
- RNU2-2 (RNA, U2 small nuclear 2): developmental and epileptic encephalopathy 119 (OMIM:621304, 1/1)
- CACHD1: Davis-Wells syndrome (OMIM:621566, 1/1)
- FOXH1: Midline interhemispheric variant of holoprosencephaly (ORPHA:93926, frequent); Lobar holoprosencephaly (ORPHA:93924, frequent); Alobar holoprosencephaly (ORPHA:93925, frequent); 1 more
- FDXR (ferredoxin reductase): multiple mitochondrial dysfunctions syndrome 9B (OMIM:620887, 1/1)
- VPS53: pontocerebellar hypoplasia type 2E (OMIM:615851)
- MEFV: Familial Mediterranean fever (ORPHA:342, frequent); Behçet disease (ORPHA:117, occasional)
- SLC25A19: Amish lethal microcephaly (ORPHA:99742, very frequent); Amish lethal microcephaly (OMIM:607196, 1/1)
- RNASEH2C: Aicardi-Goutières syndrome (ORPHA:51, frequent)
- ASS1 (argininosuccinate synthase 1): citrullinemia type I (OMIM:215700)
- NUP205 (nucleoporin 205): Hereditary steroid-resistant nephrotic syndrome (ORPHA:656, occasional)
- CLP1: Pontocerebellar hypoplasia type 10 (ORPHA:411493, occasional)
- IFIH1 (interferon induced with helicase C domain 1): Aicardi-Goutieres syndrome 7 (OMIM:615846, 3/5); Aicardi-Goutières syndrome (ORPHA:51, frequent)
- PCBD1: Pterin-4 alpha-carbinolamine dehydratase deficiency (ORPHA:1578, occasional)
- HBB: Beta-thalassemia major (ORPHA:231214, occasional); Unstable beta globin chain variant disease (ORPHA:231226, occasional)
- ARHGAP24: Hereditary steroid-resistant nephrotic syndrome (ORPHA:656, occasional)
- CPS1: carbamoyl phosphate synthetase I deficiency disease (OMIM:237300)
- MOCS2: sulfite oxidase deficiency due to molybdenum cofactor deficiency type B1 (OMIM:252160, 1/1)
- CPLX1: Myoclonic epilepsy of infancy (ORPHA:86909, frequent)
- PAX2: Hereditary steroid-resistant nephrotic syndrome (ORPHA:656, occasional)
- HLA-DQB1: inherited Creutzfeldt-Jakob disease (OMIM:123400)
- CYP2R1: Hypocalcemic vitamin D-dependent rickets (ORPHA:289157, occasional)
- SEMA4A: Familial colorectal cancer Type X (ORPHA:440437, frequent)
- KRAS (KRas proto-oncogene, GTPase): Lynch syndrome (ORPHA:144, frequent)
- RAB3A: Spinocerebellar ataxia 52 (OMIM:621535, 2/2)
- NDUFA6: mitochondrial complex I deficiency, nuclear type 33 (OMIM:618253, 1/4)
- ITPA: developmental and epileptic encephalopathy, 35 (OMIM:616647)
- OSTM1: autosomal recessive osteopetrosis 5 (OMIM:259720, 1/1)
- NAXD: NAD(P)HX dehydratase deficiency (OMIM:618321, 1/6)
- CHD2 (chromodomain helicase DNA binding protein 2): Lennox-Gastaut syndrome (ORPHA:2382, frequent)
- SDHAF1: mitochondrial complex 2 deficiency, nuclear type 2 (OMIM:619166, 3/7); Isolated succinate-CoQ reductase deficiency (ORPHA:3208, occasional)
- RNU7-1: Aicardi-Goutières syndrome (ORPHA:51, frequent); Aicardi-Goutieres syndrome 9 (OMIM:619487, 7/16)
- POLR1A: leukodystrophy, hypomyelinating, 27 (OMIM:620675, 1/4)
- MTHFS: neurodevelopmental disorder with microcephaly, epilepsy, and hypomyelination (OMIM:618367, 1/2)
- UNC13A: neurodevelopmental disorder with hypotonia, epilepsy, and absent speech (OMIM:621455, 1/1)
- TCN2: transcobalamin II deficiency (OMIM:275350, 1/1)
- WT1: Hereditary steroid-resistant nephrotic syndrome (ORPHA:656, occasional)
- IL23R: Behçet disease (ORPHA:117, occasional)
- SPINK5: Netherton syndrome (OMIM:256500, 1/1)
- FAS: Behçet disease (ORPHA:117, occasional)
- STUB1: spinocerebellar ataxia 48 (OMIM:618093)
- IL12A-AS1: Behçet disease (ORPHA:117, occasional)
- MUTYH: Familial colorectal cancer Type X (ORPHA:440437, frequent)
- RNF13: developmental and epileptic encephalopathy, 73 (OMIM:618379, 2/3); RNF13-related severe early-onset epileptic encephalopathy (ORPHA:544503, frequent)
- MAPT (microtubule associated protein tau): Pick disease (OMIM:172700); semantic dementia (OMIM:600274); supranuclear palsy, progressive, 1 (OMIM:601104); 1 more
- ASH1L: intellectual developmental disorder, autosomal dominant 52 (OMIM:617796, 2/5)
- SLC25A1: D,L-2-hydroxyglutaric aciduria (OMIM:615182)
- PTH: hypoparathyroidism, familial isolated 1 (OMIM:146200, 1/2)
- DCX: Lissencephaly type 1 due to doublecortin gene mutation (ORPHA:2148, occasional)
- PANK2: Atypical pantothenate kinase-associated neurodegeneration (ORPHA:216873, frequent)
- AIFM1: Severe X-linked mitochondrial encephalomyopathy (ORPHA:238329, frequent); severe X-linked mitochondrial encephalomyopathy (OMIM:300816, 1/2)
- RNU4-2: neurodevelopmental disorder with hypotonia, brain anomalies, distinctive facies, and absent language (OMIM:620851, 4/60)
- NPHS1: Hereditary steroid-resistant nephrotic syndrome (ORPHA:656, occasional)
- TRMT5: combined oxidative phosphorylation defect type 26 (OMIM:616539, 1/2)
- TM2D3: neurocardiorenal malformation syndrome (OMIM:621379, 1/1)
- COL4A3: Hereditary steroid-resistant nephrotic syndrome (ORPHA:656, occasional)
- SGSM3: autosomal recessive intellectual developmental disorder 84 (OMIM:620401, 1/1)
- VCP: Behavioral variant of frontotemporal dementia (ORPHA:275864, very frequent)
- ASAH1: Farber lipogranulomatosis (OMIM:228000)
- SLC39A14: hypermanganesemia with dystonia 2 (OMIM:617013, 3/9)
- CARS1: microcephaly, developmental delay, and brittle hair syndrome (OMIM:618891, 1/4)
- PIK3CA: Lynch syndrome (ORPHA:144, frequent)
- TLR4: Behçet disease (ORPHA:117, occasional)
- HIKESHI: leukodystrophy, hypomyelinating, 13 (OMIM:616881, 3/6)
- WARS2: Infantile dystonia-parkinsonism (ORPHA:238455, frequent)
- AVP: Hereditary arginine vasopressin deficiency (ORPHA:30925, frequent)
- FOCAD: liver disease, severe congenital (OMIM:619991, 1/14)
- SMC1A: Semilobar holoprosencephaly (ORPHA:220386, frequent)
- FBP1: Fructose-1,6-bisphosphatase deficiency (ORPHA:348, occasional); fructose-1,6-bisphosphatase deficiency (OMIM:229700)
- NOTCH3: autosomal recessive cerebral arteriopathy with subcortical infarcts and leukoencephalopathy 1 (OMIM:621295, 1/1)
- PRKAR1A: Adrenocortical carcinoma (ORPHA:1501, frequent)
- NUP133 (nucleoporin 133): Hereditary steroid-resistant nephrotic syndrome (ORPHA:656, occasional)
- CRB2: Hereditary steroid-resistant nephrotic syndrome (ORPHA:656, occasional)
- SPOUT1: neurodevelopmental disorder with poor growth, seizures, and brain abnormalities (OMIM:621154, 1/1)
- ATM: Familial colorectal cancer Type X (ORPHA:440437, frequent)
- TSEN15: pontocerebellar hypoplasia, type 2F (OMIM:617026, 2/3)

Genes in whose patients this phenotype was looked for and not seen (2):
- PPP2R5C (protein phosphatase 2 regulatory subunit B'gamma): Houge-Janssens syndrome 4 (OMIM:621185, 0/24)
- CAMK2A (calcium/calmodulin dependent protein kinase II alpha): intellectual developmental disorder, autosomal dominant 53 (OMIM:617798, 0/14)
